# exodeoxyribonuclease V complex

Organism: Escherichia coli K-12
Source: Gene Ontology annotations
Aspect: cellular component
Evidence codes: IBA biological aspect of ancestor; IDA direct assay; IEA electronic annotation; IPI physical interaction

An enzyme complex that catalyzes exonucleolytic cleavage (in the presence of ATP) in either 5' to 3' or 3' to 5' direction to yield 5'-phosphooligonucleotides. Exodeoxyribonuclease V shows a preference for double-stranded DNA and possesses DNA-dependent ATPase activity. It acts endonucleolytically on single-stranded circular DNA.

Genes annotated directly (3):
- recB (exodeoxyribonuclease V subunit RecB): part of, IDA PMID:15538360; IDA PMID:1618858; IPI PMID:18668125; IBA
- recC (exodeoxyribonuclease V subunit RecC): part of, IDA PMID:15538360; IDA PMID:1618858; IPI PMID:18668125; IEA
- recD (exodeoxyribonuclease V subunit RecD): part of, IDA PMID:15538360; IDA PMID:1618858; IPI PMID:18668125; IEA; 1 more

Identifier: GO:0009338
Parent terms: is a intracellular protein-containing complex; is a catalytic complex
